Organism: Homo sapiens
Source: miEAA, GO Annotations indirect mature

microRNAs (230):
hsa-miR-378e hsa-miR-378i hsa-miR-454-3p hsa-miR-4434 hsa-miR-211-5p hsa-miR-3121-5p hsa-miR-378f hsa-miR-142-5p hsa-miR-3158-5p hsa-miR-2681-5p hsa-miR-141-3p hsa-miR-4531 hsa-miR-106b-5p hsa-miR-208a-5p hsa-miR-191-5p hsa-miR-6826-3p hsa-miR-6853-5p hsa-miR-6789-5p hsa-miR-17-5p hsa-miR-548ae-3p hsa-miR-335-5p hsa-miR-519a-3p hsa-miR-6779-3p hsa-miR-602 hsa-miR-1468-3p
hsa-miR-7159-5p hsa-miR-3666 hsa-miR-1193 hsa-miR-519c-3p hsa-miR-129-5p hsa-miR-363-3p hsa-miR-9-5p hsa-miR-6512-5p hsa-miR-8058 hsa-miR-369-3p hsa-miR-5009-5p hsa-miR-212-3p hsa-miR-181a-5p hsa-miR-548am-3p hsa-miR-548x-5p hsa-miR-6882-5p hsa-miR-6813-5p hsa-miR-153-5p hsa-miR-548f-3p hsa-miR-548a-3p hsa-miR-30a-5p hsa-miR-548d-3p hsa-miR-576-3p hsa-miR-5701 hsa-miR-548x-3p
hsa-miR-1252-5p hsa-miR-6743-5p hsa-miR-4687-5p hsa-miR-3187-3p hsa-miR-4656 hsa-miR-92a-3p hsa-miR-8056 hsa-miR-338-3p hsa-miR-524-5p hsa-miR-3658 hsa-miR-6749-3p hsa-miR-139-3p hsa-miR-548h-3p hsa-miR-21-5p hsa-miR-519d-3p hsa-miR-378b hsa-miR-4795-5p hsa-miR-4776-3p hsa-miR-6832-3p hsa-miR-619-3p hsa-miR-4278 hsa-miR-3662 hsa-miR-378a-3p hsa-miR-376b-5p hsa-miR-20a-5p
hsa-miR-4326 hsa-miR-122b-3p hsa-miR-30b-5p hsa-miR-548az-3p hsa-miR-6756-3p hsa-miR-1292-5p hsa-miR-548ar-3p hsa-miR-548az-5p hsa-miR-199a-5p hsa-miR-185-3p hsa-miR-5590-5p hsa-miR-5684 hsa-miR-5190 hsa-miR-3127-3p hsa-miR-301a-3p hsa-miR-548e-3p hsa-miR-4516 hsa-miR-489-3p hsa-miR-203a-5p hsa-miR-3065-5p hsa-miR-145-5p hsa-miR-31-5p hsa-miR-548aw hsa-miR-378c hsa-miR-1287-3p
hsa-miR-6833-5p hsa-miR-301b-3p hsa-miR-23b-5p hsa-miR-148a-3p hsa-miR-375-3p hsa-miR-4435 hsa-miR-765 hsa-miR-1264 hsa-miR-3618 hsa-miR-340-5p hsa-miR-204-5p hsa-miR-4470 hsa-miR-539-5p hsa-miR-6824-5p hsa-miR-129-2-3p hsa-miR-4475 hsa-miR-95-5p hsa-miR-548f-5p hsa-miR-548g-5p hsa-miR-30e-5p hsa-miR-548bb-3p hsa-miR-548aj-3p hsa-miR-3613-3p hsa-miR-3529-3p hsa-miR-510-3p
hsa-miR-106a-5p hsa-miR-6886-3p hsa-miR-138-5p hsa-miR-208b-5p hsa-miR-4428 hsa-miR-4688 hsa-miR-618 hsa-miR-4307 hsa-miR-30c-5p hsa-miR-6082 hsa-miR-548aq-3p hsa-miR-4446-5p hsa-miR-548c-3p hsa-miR-548t-5p hsa-let-7b-5p hsa-miR-4315 hsa-miR-4452 hsa-miR-555 hsa-miR-4802-3p hsa-miR-1267 hsa-miR-3691-5p hsa-miR-422a hsa-miR-588 hsa-miR-98-5p hsa-miR-130b-3p
hsa-miR-378d hsa-miR-4659b-5p hsa-miR-132-3p hsa-miR-378h hsa-miR-3661 hsa-miR-20b-5p hsa-miR-4659a-5p hsa-miR-4279 hsa-miR-148b-3p hsa-miR-548z hsa-miR-193a-3p hsa-miR-9-3p hsa-miR-21-3p hsa-miR-93-5p hsa-miR-199b-5p hsa-miR-183-3p hsa-miR-129-1-3p hsa-miR-432-3p hsa-miR-3163 hsa-miR-5703 hsa-miR-3134 hsa-miR-3690 hsa-miR-548ah-3p hsa-miR-7845-5p hsa-miR-30d-5p
hsa-miR-23a-3p hsa-miR-5571-5p hsa-miR-519b-3p hsa-miR-410-3p hsa-miR-631 hsa-miR-128-3p hsa-miR-381-5p hsa-miR-6085 hsa-miR-3616-5p hsa-miR-151a-5p hsa-miR-140-5p hsa-miR-19b-3p hsa-miR-299-5p hsa-miR-573 hsa-miR-4295 hsa-miR-130a-3p hsa-miR-548aj-5p hsa-miR-6079 hsa-miR-200a-3p hsa-miR-376c-5p hsa-miR-29b-3p hsa-miR-32-5p hsa-miR-2392 hsa-miR-5588-5p hsa-miR-6740-5p
hsa-miR-4720-5p hsa-miR-296-3p hsa-miR-6884-3p hsa-miR-4799-3p hsa-miR-561-3p hsa-miR-222-3p hsa-miR-4701-5p hsa-miR-1253 hsa-miR-19a-3p hsa-miR-3679-3p hsa-miR-133a-3p hsa-miR-596 hsa-miR-5582-3p hsa-miR-526b-3p hsa-miR-4752 hsa-miR-3622b-5p hsa-miR-4790-5p hsa-miR-4276 hsa-miR-367-3p hsa-miR-92b-3p hsa-miR-548ac hsa-miR-548s hsa-miR-548j-3p hsa-miR-25-3p hsa-miR-1279
hsa-miR-1251-5p hsa-miR-6885-3p hsa-miR-137-3p hsa-miR-23a-5p hsa-miR-4635

microRNA set: ascending aorta morphogenesis (GO:0035910)
